Organism: Homo sapiens
Source: Gene Ontology annotations
Aspect: biological process
Evidence codes: IBA biological aspect of ancestor; IEA electronic annotation; IMP mutant phenotype; ISS sequence or structural similarity

Genes annotated directly (12):
- PLEC (plectin): involved in, IEA
- ARHGEF10 (Rho guanine nucleotide exchange factor 10): involved in, IMP PMID:14508709
- CNTNAP1 (contactin associated protein 1): involved in, IMP PMID:24319099; IMP PMID:27818385; IMP PMID:28374019
- PI4KA (phosphatidylinositol 4-kinase alpha): involved in, IEA
- ADGRG6 (adhesion G protein-coupled receptor G6): involved in, ISS; IBA
- DAG1 (dystroglycan 1): involved in, IEA
- LGI4 (leucine rich repeat LGI family member 4): involved in, IBA
- SIRT2 (sirtuin 2): involved in, ISS; IEA
- SKI (SKI proto-oncogene): involved in, ISS
- PARD3 (par-3 family cell polarity regulator): involved in, ISS
- NF1 (neurofibromin 1): involved in, ISS
- MYOC (myocilin): involved in, ISS; IEA

Further genes annotated to more specific terms (6):
- NCMAP (non-compact myelin associated protein)
- PALS1 (protein associated with LIN7 1, MAGUK p55 family member)
- PRX (periaxin)
- DICER1 (dicer 1, ribonuclease III)
- SOD1 (superoxide dismutase 1)
- NDRG1 (N-myc downstream regulated 1)

GO term: myelination in peripheral nervous system
The process in which neuronal axons and dendrites become coated with a segmented lipid-rich sheath (myelin) to enable faster and more energetically efficient conduction of electrical impulses. The sheath is formed by the cell membranes of Schwann cells in the peripheral nervous system. Adjacent myelin segments are separated by a non-myelinated stretch of axon called a node of Ranvier.
Identifier: GO:0022011
Synonyms: peripheral nervous system myelination
Parent terms: is a peripheral nervous system axon ensheathment; is a myelination; part of Schwann cell development
Child terms with annotated genes: peripheral nervous system myelin maintenance (5); peripheral nervous system myelin formation (2)
